Organism: Homo sapiens
Source: Harmonizome dataset GeneRIF Biological Term Annotations
Set type: biological term
Association: gene-biological term associations from literature-supported statements describing functions of genes
Measurement: association by literature curation

Genes (41):
AGR2 AMACR APC AR ASCC1 ATOH1 BCL2L1 BMP4 BUB1 CAV1 CCND1 CD1A CD44 CDH13 CDKN2A CTHRC1 DKK1 EPCAM ERBB2 GATA6 HOXB5 HOXB6 HOXB7 HSPB1 IL18
IL6 KRT7 LLGL2 MAD2L1 MKI67 MMP9 MYB NQO1 PANX1 PDCD4 PTGS2 RUNX3 SFRP1 TERT TMEFF2 TP53

Gene list: barrett
